Stat1 (signal transducer and activator of transcription 1) (part 1 of 5)
Mus musculus, TFLink, small- and large-scale evidence

Targets (15849):
1110004F10Rik, 1500011B03Rik, 1600014C23Rik, 1700001J03Rik, 1700001O22Rik, 1700003F12Rik, 1700010I14Rik, 1700013D24Rik, 1700013G24Rik, 1700018B08Rik, 1700020L13Rik, 1700020N01Rik, 1700028J19Rik, 1700028K03Rik, 1700029H14Rik, 1700049E17Rik1, 1700049E17Rik2, 1700056E22Rik, 1700064H15Rik, 1700069L16Rik, 1700086D15Rik, 1700102P08Rik, 1700109H08Rik, 1700113H08Rik, 1810010H24Rik,
1810024B03Rik, 1810049J17Rik, 1810062G17Rik, 1810065E05Rik, 2010109A12Rik, 2010315B03Rik, 2200002D01Rik, 2200002J24Rik, 2210016L21Rik, 2210418O10Rik, 2310009B15Rik, 2310022A10Rik, 2310033P09Rik, 2310034G01Rik, 2310057M21Rik, 2310061I04Rik, 2410002F23Rik, 2410137M14Rik, 2510039O18Rik, 2610008E11Rik, 2610021A01Rik, 2610318N02Rik, 2700049A03Rik, 2810021J22Rik, 2810408A11Rik,
3110001I22Rik, 3110070M22Rik, 3110082J24Rik, 3300002I08Rik, 3425401B19Rik, 3830408C21Rik, 4833439L19Rik, 4921504E06Rik, 4930404H24Rik, 4930408O17Rik, 4930438A08Rik, 4930442H23Rik, 4930444P10Rik, 4930447C04Rik, 4930503L19Rik, 4930507D05Rik, 4930516K23Rik, 4930518I15Rik, 4930519G04Rik, 4930519P11Rik, 4930522L14Rik, 4930523C07Rik, 4930524J08Rik, 4930535I16Rik, 4930544D05Rik,
4930544L04Rik, 4930550C14Rik, 4930556J24Rik, 4930558K02Rik, 4930564D02Rik, 4930595D18Rik, 4931422A03Rik, 4933406P04Rik, 4933415A04Rik, 4933424G06Rik, 4933427D14Rik, 4933430I17Rik, 5730507C01Rik, 5730522E02Rik, 5730596B20Rik, 6030452D12Rik, 6030469F06Rik, 6330409D20Rik, 6430548M08Rik, 6430550D23Rik, 6820408C15Rik, 7530416G11Rik, 8030441M13Rik, 8030474K03Rik, 9030612E09Rik,
9130008F23Rik, 9130213A22Rik, 9130230L23Rik, 9230109A22Rik, 9330161L09Rik, 9430015G10Rik, 9430069I07Rik, 9430097D07Rik, 9530068E07Rik, 9830107B12Rik, 9930022D16Rik, 9930111J21Rik2, A030005K14Rik, A130051J06Rik, A130057D12Rik, A1cf, A230052G05Rik, A2ml1, A330017A19Rik, A430033K04Rik, A4galt, A530064D06Rik, A530084C06Rik, A630001G21Rik, A630023A22Rik,
A630076J17Rik, A630095N17Rik, A730015C16Rik, A730061H03Rik, A730071L15Rik, A830005F24Rik, A830031A19Rik, A930002H24Rik, A930003A15Rik, A930004D18Rik, A930033H14Rik, AA474408, Aaas, Aacs, Aadacl2, Aadacl3, Aadat, Aagab, Aak1, Aamdc, Aamp, Aanat, Aar2, Aars1, Aars2,
Aarsd1, Aasdh, Aasdhppt, Aass, Aatf, Aatk, AB124611, Abat, Abca1, Abca13, Abca14, Abca17, Abca2, Abca3, Abca4, Abca5, Abca6, Abca7, Abca8a, Abca8b, Abcb10, Abcb11, Abcb1a, Abcb1b, Abcb4,
Abcb5, Abcb6, Abcb7, Abcb8, Abcb9, Abcc1, Abcc10, Abcc12, Abcc2, Abcc3, Abcc4, Abcc5, Abcc6, Abcc9, Abcd1, Abcd2, Abcd3, Abcd4, Abce1, Abcf1, Abcf2, Abcf3, Abcg1, Abcg2, Abcg3,
Abcg4, Abcg8, Abhd10, Abhd11, Abhd12, Abhd12b, Abhd13, Abhd14a, Abhd14b, Abhd15, Abhd16a, Abhd16b, Abhd17a, Abhd17b, Abhd17c, Abhd18, Abhd2, Abhd3, Abhd4, Abhd5, Abhd6, Abhd8, Abi1, Abi2, Abi3,
Abitram, Abl1, Abl2, Ablim1, Ablim2, Ablim3, Abo, Abr, Abracl, Abraxas1, Abraxas2, Abt1, Abtb1, Abtb2, Abtb3, Acaa1a, Acaa1b, Acaa2, Acaca, Acacb, Acad10, Acad11, Acad12, Acad8, Acad9,
Acadl, Acadm, Acads, Acadsb, Acadvl, Acan, Acap1, Acap2, Acap3, Acat1, Acat2, Acat3, Acbd3, Acbd4, Acbd5, Acbd6, Acbd7, Accs, Accsl, Acd, Ace, Ace2, Acer1, Acer2, Acer3,
Ache, Acin1, Ackr2, Ackr3, Ackr4, Acly, Acmsd, Aco1, Aco2, Acod1, Acot1, Acot11, Acot12, Acot13, Acot2, Acot4, Acot5, Acot7, Acot8, Acot9, Acox1, Acox2, Acox3, Acoxl, Acp1,
Acp2, Acp3, Acp4, Acp5, Acp6, Acp7, Acrbp, Acrv1, Acsbg1, Acsbg2, Acsbg3, Acsf2, Acsf3, Acsl1, Acsl3, Acsl4, Acsl6, Acsm2, Acsm3, Acsm5, Acss1, Acss2, Acta2, Actb, Actc1,
Actg1, Actg2, Actl10, Actl6a, Actl6b, Actl7a, Actl7b, Actn1, Actn2, Actn3, Actn4, Actr10, Actr1a, Actr1b, Actr2, Actr3, Actr3b, Actr5, Actr6, Actr8, Actrt3, Acvr1, Acvr1b, Acvr1c, Acvr2a,
Acvr2b, Acvrl1, Acy1, Acy3, Acyp1, Acyp2, Ada, Adad1, Adad2, Adam10, Adam11, Adam12, Adam15, Adam17, Adam18, Adam19, Adam1b, Adam22, Adam23, Adam3, Adam30, Adam32, Adam33, Adam5, Adam8,
Adam9, Adamts1, Adamts10, Adamts13, Adamts14, Adamts15, Adamts17, Adamts18, Adamts19, Adamts2, Adamts20, Adamts3, Adamts4, Adamts5, Adamts6, Adamts7, Adamts8, Adamts9, Adamtsl2, Adamtsl3, Adamtsl4, Adamtsl5, Adap1, Adap2, Adar,
Adarb1, Adat1, Adat2, Adat3, Adck1, Adck2, Adck5, Adcy1, Adcy10, Adcy3, Adcy5, Adcy6, Adcy7, Adcy8, Adcy9, Adcyap1, Add1, Add2, Add3, Adgb, Adgra1, Adgra2, Adgra3, Adgrb1, Adgrb2,
Adgrb3, Adgrd1, Adgre1, Adgre4, Adgre5, Adgrf2, Adgrf3, Adgrf4, Adgrg1, Adgrg3, Adgrg5, Adgrg6, Adgrl1, Adgrl2, Adgrl3, Adgrl4, Adgrv1, Adh1, Adh5, Adh7, Adhfe1, Adi1, Adipor1, Adipor2, Adk,
Adm, Adm2, Adnp, Adnp2, Ado, Adora1, Adora2a, Adora2b, Adora3, Adpgk, Adprh, Adprhl1, Adprm, Adprs, Adra1a, Adra1b, Adra1d, Adra2b, Adrb1, Adrb2, Adrb3, Adrm1, Adsl, Adss1, Adss2,
Adtrp, Aebp1, Aebp2, Aen, Afap1, Afap1l1, Afap1l2, Afdn, Aff1, Aff2, Aff4, Afg1l, Afg2a, Afg3l1, Afg3l2, Afmid, Afp, Aftph, Aga, Agap1, Agap3, Agbl2, Agbl3, Agbl5, Ager,
Agfg1, Agfg2, Aggf1, Agk, Agl, Agmat, Agmo, Ago1, Ago2, Ago3, Ago4, Agpat1, Agpat2, Agpat3, Agpat4, Agpat5, Agps, Agr2, Agr3, Agrn, Agrp, Agt, Agtpbp1, Agtr1a, Agtr1b,
Agtrap, Agxt, Ahctf1, Ahcy, Ahcyl1, Ahcyl2, Ahdc1, Ahi1, Ahnak, Ahnak2, Ahrr, Ahsa1, Ahsa2, AI606181, AI854703, AI987944, Aicda, Aida, Aif1, Aif1l, Aifm1, Aifm2, Aifm3, Aig1, Aim2,
Aimp1, Aimp2, Aip, Aipl1, Aire, Airim, Ajap1, Ajm1, Ajuba, Ak1, AK157302, Ak2, Ak3, Ak4, Ak5, Ak6, Ak8, Ak9, Akain1, Akap1, Akap10, Akap11, Akap12, Akap13, Akap17b,
Akap3, Akap4, Akap5, Akap7, Akap8, Akap8l, Akap9, Akip1, Akirin1, Akirin2, Akna, Aknad1, Akr1a1, Akr1b1, Akr1b10, Akr1b8, Akr1c13, Akr1c18, Akr1d1, Akr1e1, Akr7a5, Akt1, Akt1s1, Akt2, Akt3,
Aktip, Alad, Alas1, Alb, Alcam, Aldh16a1, Aldh18a1, Aldh1a1, Aldh1a2, Aldh1a3, Aldh1b1, Aldh1l1, Aldh1l2, Aldh2, Aldh3a2, Aldh3b1, Aldh4a1, Aldh5a1, Aldh6a1, Aldh7a1, Aldh8a1, Aldh9a1, Aldoa, Aldoart2, Aldob,
Aldoc, Alg1, Alg10, Alg11, Alg12, Alg13, Alg14, Alg2, Alg3, Alg5, Alg6, Alg8, Alg9, Alk, Alkbh1, Alkbh2, Alkbh3, Alkbh4, Alkbh5, Alkbh6, Alkbh7, Alkbh8, Alms1, Alox12, Alox12b,
Alox12e, Alox15, Alox5, Alox5ap, Alox8, Aloxe3, Alpk1, Alpk2, Alpk3, Alpl, Als2, Als2cl, Alx1, Alyref, Alyref2, Amacr, Ambp, Ambra1, Amd1, Amdhd1, Amdhd2, Amer1, Amer3, Amfr, Amh,
Amhr2, Amigo1, Amigo2, Amigo3, Ammecr1, Ammecr1l, Amn, Amn1, Amot, Amotl1, Amotl2, Ampd2, Ampd3, Amph, Amt, Amy1, Amz1, Amz2, Anapc1, Anapc10, Anapc11, Anapc13, Anapc15, Anapc16, Anapc2,
Anapc4, Anapc5, Anapc7, Ang, Angel1, Angel2, Angpt1, Angpt2, Angptl2, Angptl3, Angptl4, Angptl7, Angptl8, Ank, Ank1, Ank2, Ank3, Ankar, Ankdd1a, Ankdd1b, Ankef1, Ankfy1, Ankhd1, Ankib1, Ankk1,
Ankle1, Ankle2, Ankmy1, Ankmy2, Ankra2, Ankrd1, Ankrd10, Ankrd11, Ankrd12, Ankrd13a, Ankrd13b, Ankrd13c, Ankrd13d, Ankrd16, Ankrd17, Ankrd2, Ankrd22, Ankrd23, Ankrd24, Ankrd26, Ankrd27, Ankrd28, Ankrd29, Ankrd33, Ankrd33b,
Ankrd34a, Ankrd34b, Ankrd35, Ankrd37, Ankrd39, Ankrd40, Ankrd42, Ankrd44, Ankrd45, Ankrd46, Ankrd48, Ankrd49, Ankrd50, Ankrd52, Ankrd53, Ankrd54, Ankrd55, Ankrd6, Ankrd60, Ankrd61, Ankrd63, Ankrd9, Anks1, Anks1b, Anks3,
Anks6, Ankzf1, Anln, Ano1, Ano10, Ano2, Ano4, Ano5, Ano6, Ano7, Ano8, Ano9, Anp32a, Anp32b, Anp32e, Anpep, Antkmt, Antxr1, Antxr2, Anxa1, Anxa11, Anxa2, Anxa3, Anxa4, Anxa5,
Anxa6, Anxa8, Anxa9, Aoah, Aoc1, Aopep, Aox1, Aox4, Ap1ar, Ap1b1, Ap1g1, Ap1g2, Ap1m1, Ap1m2, Ap1s1, Ap1s2, Ap1s3, Ap2a1, Ap2a2, Ap2b1, Ap2m1, Ap2s1, Ap3b1, Ap3d1, Ap3m1,
Ap3m2, Ap3s1, Ap3s2, Ap4b1, Ap4e1, Ap4m1, Ap4s1, Ap5b1, Ap5m1, Ap5s1, Ap5z1, Apaf1, Apba1, Apba2, Apba3, Apbb1, Apbb1ip, Apbb2, Apbb3, Apc, Apc2, Apcdd1, Apeh, Apex1, Apex2,
Aph1a, Aph1b, Aph1c, Api5, Apip, Aplf, Aplnr, Aplp1, Aplp2, Apmap, Apoa1, Apoa2, Apoa4, Apob, Apobec1, Apobec2, Apobec3, Apobec4, Apobr, Apoc1, Apoc2, Apoc3, Apoc4, Apod, Apoe,
Apoh, Apol6, Apol7c, Apol7e, Apol8, Apold1, Apoo, Apool, App, Appbp2, Appl1, Appl2, Aprt, Aptx, Aqp1, Aqp11, Aqp2, Aqp3, Aqp5, Aqp6, Aqp7, Aqp8, Aqp9, Aqr, Ar,
Araf, Arap1, Arap2, Arap3, Arb2a, Arc, Arcn1, Areg, Arel1, Arf1, Arf2, Arf3, Arf4, Arf5, Arf6, Arfgap1, Arfgap2, Arfgap3, Arfgef1, Arfgef2, Arfgef3, Arfip1, Arfip2, Arfrp1, Arg1,
Arg2, Arglu1, Arhgap1, Arhgap10, Arhgap11a, Arhgap12, Arhgap15, Arhgap17, Arhgap18, Arhgap19, Arhgap20, Arhgap21, Arhgap22, Arhgap23, Arhgap24, Arhgap25, Arhgap26, Arhgap27, Arhgap28, Arhgap29, Arhgap30, Arhgap31, Arhgap32, Arhgap33, Arhgap35,
Arhgap36, Arhgap39, Arhgap4, Arhgap40, Arhgap42, Arhgap44, Arhgap45, Arhgap5, Arhgap6, Arhgap8, Arhgap9, Arhgdia, Arhgdib, Arhgdig, Arhgef1, Arhgef10, Arhgef10l, Arhgef11, Arhgef12, Arhgef15, Arhgef16, Arhgef17, Arhgef18, Arhgef19, Arhgef2,
Arhgef25, Arhgef26, Arhgef28, Arhgef3, Arhgef33, Arhgef37, Arhgef38, Arhgef39, Arhgef4, Arhgef40, Arhgef5, Arhgef6, Arhgef7, Arhgef9, Arid1a, Arid1b, Arid2, Arid3a, Arid3b, Arid3c, Arid4a, Arid4b, Arid5a, Arid5b, Arih1,
Arih2, Ark2c, Ark2n, Arl1, Arl10, Arl11, Arl13b, Arl14, Arl14ep, Arl15, Arl16, Arl2, Arl2bp, Arl3, Arl4a, Arl4c, Arl4d, Arl5a, Arl5b, Arl5c, Arl6, Arl6ip1, Arl6ip4, Arl6ip5, Arl6ip6,
Arl8a, Arl8b, Armc1, Armc10, Armc12, Armc2, Armc3, Armc5, Armc6, Armc7, Armc8, Armc9, Armcx1, Armcx3, Armcx4, Armcx5, Armcx6, Armh1, Armh3, Arnt, Arnt2, Arpc1a, Arpc1b, Arpc2, Arpc3,
Arpc4, Arpc5, Arpc5l, Arpin, Arpp19, Arpp21, Arrb1, Arrb2, Arrdc1, Arrdc2, Arrdc3, Arrdc4, Arrdc5, Arsa, Arsb, Arsg, Arsi, Arsj, Arsk, Art2b, Art3, Art4, Art5, Artn, Arv1,
Arvcf, Arx, Arxes1, Arxes2, As3mt, Asah1, Asap1, Asap2, Asap3, Asb1, Asb10, Asb11, Asb13, Asb14, Asb15, Asb16, Asb17, Asb18, Asb2, Asb3, Asb4, Asb6, Asb7, Asb8, Ascc1,
Ascc2, Ascc3, Ascl2, Ascl4, Ascl5, Asf1a, Asf1b, Asgr1, Asgr2, Ash1l, Ash2l, Asic1, Asic2, Asic3, Asic4, Asic5, Asl, Asmt, Asns, Asnsd1, Aspa, Aspdh, Aspg, Asph, Asphd1,
Asphd2, Aspm, Aspn, Asprv1, Aspscr1, Asrgl1, Ass1, Aste1, Astl, Asxl1, Asxl2, Asz1, Atad1, Atad2, Atad2b, Atad3a, Atad5, Atat1, Atcay, Ate1, Atf1, Atf2, Atf3, Atf4, Atf5,
Atf6, Atf6b, Atf7, Atf7ip, Atg10, Atg101, Atg12, Atg13, Atg14, Atg16l1, Atg16l2, Atg2a, Atg2b, Atg3, Atg4a, Atg4b, Atg4c, Atg4d, Atg5, Atg7, Atg9a, Atg9b, Atic, Atl1, Atl2,
Atl3, Atm, Atmin, Atn1, Atoh1, Atoh7, Atoh8, Atosa, Atosb, Atox1, Atp10a, Atp10b, Atp10d, Atp11a, Atp11b, Atp11c, Atp12a, Atp13a1, Atp13a2, Atp13a3, Atp13a4, Atp1a1, Atp1a2, Atp1a3, Atp1b1,
Atp1b2, Atp1b3, Atp23, Atp2a1, Atp2a2, Atp2a3, Atp2b1, Atp2b2, Atp2b3, Atp2b4, Atp2c1, Atp2c2, Atp4a, Atp5f1a, Atp5f1b, Atp5f1c, Atp5f1d, Atp5f1e, Atp5if1, Atp5mc1, Atp5mc2, Atp5mc3, Atp5me, Atp5mf, Atp5mg,
Atp5mj, Atp5mk, Atp5pb, Atp5pd, Atp5pf, Atp5po, Atp6ap1, Atp6ap1l, Atp6ap2, Atp6v0a1, Atp6v0a2, Atp6v0a4, Atp6v0b, Atp6v0c, Atp6v0d1, Atp6v0d2, Atp6v0e, Atp6v0e2, Atp6v1a, Atp6v1b1, Atp6v1b2, Atp6v1c1, Atp6v1c2, Atp6v1d, Atp6v1e1,
Atp6v1e2, Atp6v1f, Atp6v1g1, Atp6v1g2, Atp6v1h, Atp7a, Atp7b, Atp8a1, Atp8a2, Atp8b1, Atp8b2, Atp8b3, Atp8b4, Atp8b5, Atp9a, Atp9b, Atpaf1, Atpaf2, Atpsckmt, Atr, Atraid, Atrip, Atrn, Atrnl1, Atrx,
Atxn1, Atxn10, Atxn1l, Atxn2, Atxn2l, Atxn3, Atxn7, Atxn7l1, Atxn7l2, Atxn7l3, Atxn7l3b, AU040320, AU041133, Auh, Aunip, Aup1, Aurka, Aurkaip1, Aurkb, Auts2, Aven, Avl9, Avp, Avpi1, Avpr1a,
Avpr1b, Avpr2, AW146154, AW551984, AW554918, Axdnd1, Axin1, Axin2, Axl, AY074887, Aym1, Azi2, Azin1, Azin2, B020011L13Rik, B230104I21Rik, B230217C12Rik, B230307C23Rik, B2m, B3galnt1, B3galnt2, B3galt4, B3galt5, B3galt6, B3gat1,
B3gat3, B3glct, B3gnt2, B3gnt3, B3gnt5, B3gnt7, B3gnt8, B3gnt9, B430218F22Rik, B430305J03Rik, B4galnt1, B4galnt2, B4galnt3, B4galnt4, B4galt1, B4galt2, B4galt3, B4galt4, B4galt5, B4galt6, B4galt7, B4gat1, B630019K06Rik, B930094E09Rik, B9d1,
B9d2, Baalc, Babam1, Babam2, Bacc1, Bace1, Bace2, Bach1, Bach2, Bad, Bag1, Bag2, Bag3, Bag4, Bag5, Bag6, Bahcc1, Bahd1, Baiap2, Baiap2l1, Baiap2l2, Baiap3, Bak1, Bambi, Banf1,
Bank1, Banp, Bap1, Bard1, Barhl1, Barhl2, Barx1, Barx2, Basp1, Batf, Batf2, Batf3, Bax, Baz1a, Baz1b, Baz2a, Baz2b, BB014433, Bbc3, Bbip1, Bbof1, Bbox1, Bbs1, Bbs10, Bbs12,
Bbs2, Bbs4, Bbs5, Bbs7, Bbs9, Bbx, BC016579, BC024139, BC024978, BC025920, BC029722, BC034090, BC035044, BC048507, BC049762, BC051142, BC106179, Bcam, Bcan, Bcap29, Bcap31, Bcar1, Bcar3, Bcas1, Bcas2,
Bcas3, Bcat1, Bcat2, Bccip, Bcdin3d, Bche, Bckdha, Bckdhb, Bckdk, Bcl10, Bcl11a, Bcl11b, Bcl2, Bcl2a1a, Bcl2a1b, Bcl2a1c, Bcl2a1d, Bcl2l1, Bcl2l11, Bcl2l12, Bcl2l13, Bcl2l14, Bcl2l15, Bcl2l2, Bcl3,
Bcl6, Bcl6b, Bcl7a, Bcl7b, Bcl7c, Bcl9, Bcl9l, Bclaf1, Bclaf3, Bco1, Bco2, Bcor, Bcorl1, Bcr, Bcs1l, Bdh1, Bdh2, Bdkrb1, Bdkrb2, Bdnf, Bdp1, Bean1, Becn1, Begain, Bend3,
Bend4, Bend5, Bend6, Bend7, Best1, Bet1, Bet1l, Bex1, Bfar, Bfsp1, Bfsp2, Bhlha15, Bhlha9, Bhlhb9, Bhlhe22, Bhlhe23, Bhlhe40, Bhlhe41, Bhmt2, Bicc1, Bicd1, Bicd2, Bicdl1, Bicdl2, Bicra,
Bicral, Bid, Bik, Bin1, Bin2, Bin3, Birc2, Birc3, Birc5, Birc6, Birc7, Bivm, Blcap, Blm, Blmh, Blnk, Bloc1s1, Bloc1s2, Bloc1s3, Bloc1s4, Bloc1s5, Bloc1s6, Bltp1, Bltp3a, Bltp3b,
Blvra, Blvrb, Blzf1, Bmal1, Bmal2, Bmf, Bmi1, Bmp1, Bmp10, Bmp2, Bmp2k, Bmp6, Bmp7, Bmp8a, Bmp8b, Bmper, Bmpr1a, Bmpr1b, Bmpr2, Bms1, Bmx, Bmyc, Bnc1, Bnc2, Bnip1,
Bnip2, Bnip3, Bnip3l, Bnip5, Bnipl, Boc, Bod1, Bod1l, Bok, Bola1, Bola2, Bola3, Boll, Bop1, Bora, Borcs5, Borcs6, Borcs7, Borcs8, Bpgm, Bphl, Bpi, Bpifa1, Bpifa5, Bpifa6,
Bpifb2, Bpifb3, Bpifb4, Bpifb9a, Bpifc, Bpnt1, Bpnt2, Bptf, Braf, Brap, Brat1, Brca1, Brca2, Brcc3, Brd1, Brd10, Brd2, Brd3, Brd4, Brd7, Brd8, Brd8dc, Brd9, Brdt, Brf1,
Brf2, Bri3, Bri3bp, Brip1, Brix1, Brk1, Brme1, Brms1, Brms1l, Brox, Brpf1, Brpf3, Brsk2, Brwd1, Brwd3, Bscl2, Bsdc1, Bsg, Bsn, Bspry, Bst1, Bst2, Bsx, Btaf1, Btbd1,
Btbd10, Btbd16, Btbd17, Btbd18, Btbd19, Btbd2, Btbd3, Btbd6, Btbd7, Btbd8, Btbd9, Btc, Btd, Btf3, Btf3l4, Btg1, Btg2, Btg3, Btk, Btla, Btn2a2, Btnl10, Btnl2, Btnl4, Btrc,
Bub1, Bub1b, Bub3, Bud13, Bud23, Bud31, Bysl, Bzw1, Bzw2, C130032M10Rik, C130050O18Rik, C130073F10Rik, C1d, C1galt1, C1galt1c1, C1qa, C1qb, C1qbp, C1qc, C1ql1, C1ql2, C1ql4, C1qtnf1, C1qtnf12, C1qtnf2,
C1qtnf4, C1qtnf5, C1qtnf6, C1qtnf7, C1qtnf9, C1ra, C1rb, C1rl, C1s1, C2, C2cd2, C2cd2l, C2cd3, C2cd4b, C2cd4c, C2cd5, C3, C3ar1, C4b, C5ar1, C5ar2, C730034F03Rik, C8b, C8g, C9,
Ca10, Ca11, Ca12, Ca13, Ca14, Ca15, Ca2, Ca3, Ca4, Ca5a, Ca5b, Ca6, Ca7, Ca8, Ca9, Caap1, Cab39, Cab39l, Cabcoco1, Cabin1, Cables1, Cables2, Cabp1, Cabp2, Cabp4,
Cabp7, Cabyr, Cacfd1, Cachd1, Cacna1a, Cacna1b, Cacna1c, Cacna1d, Cacna1e, Cacna1g, Cacna1h, Cacna1i, Cacna1s, Cacna2d2, Cacna2d3, Cacna2d4, Cacnb1, Cacnb2, Cacnb3, Cacnb4, Cacng2, Cacng3, Cacng6, Cactin, Cacul1,
Cacybp, Cad, Cadm1, Cadm2, Cadm3, Cadm4, Cadps2, Cage1, Calb1, Calb2, Calca, Calcb, Calcoco1, Calcr, Calcrl, Cald1, Calhm1, Calhm2, Calhm3, Calhm5, Calhm6, Calm1, Calm2, Calm3, Calml3,
Calml4, Caln1, Calr, Calr3, Calr4, Calu, Caly, Camk1, Camk1d, Camk1g, Camk2a, Camk2b, Camk2d, Camk2g, Camk2n1, Camk2n2, Camk4, Camkk1, Camkk2, Camkmt, Camkv, Caml, Camp, Camsap1, Camsap2,
Camsap3, Camta1, Camta2, Cand1, Cand2, Cant1, Canx, Cap1, Cap2, Capn1, Capn10, Capn12, Capn15, Capn2, Capn3, Capn5, Capn6, Capn7, Capn8, Capn9, Capns1, Caprin1, Caprin2, Capstert, Capza1,
Capza2, Capzb, Card10, Card11, Card14, Card19, Card6, Card9, Carf, Carhsp1, Carinh, Carm1, Carmil1, Carmil3, Carnmt1, Cars1, Cars2, Cartpt, Casc3, Casd1, Cask, Caskin1, Caskin2, Casp1, Casp12,
Casp16, Casp2, Casp3, Casp4, Casp6, Casp7, Casp8, Casp8ap2, Casp9, Casq1, Casr, Cass4, Cast, Castor1, Castor2, Casz1, Cat, Catip, Catsper1, Catsper2, Catsper3, Catsper4, Catsperd, Catspere2, Catsperg1,
Catsperz, Cav1, Cav2, Cavin1, Cavin3, Cbarp, Cbfa2t2, Cbfa2t3, Cbfb, Cbl, Cblb, Cblc, Cbll1, Cbln1, Cbln2, Cbln3, Cbr1, Cbr1b, Cbr2, Cbr3, Cbr4, Cbs, Cbx1, Cbx2, Cbx4,
Cbx5, Cbx6, Cbx7, Cbx8, Cby1, Cby3, Cc2d1a, Cc2d1b, Cc2d2a, Ccar1, Ccar2, Ccbe1, Ccdc102a, Ccdc106, Ccdc107, Ccdc110, Ccdc112, Ccdc116, Ccdc117, Ccdc12, Ccdc120, Ccdc121rt3, Ccdc122, Ccdc124, Ccdc125,
Ccdc126, Ccdc127, Ccdc13, Ccdc134, Ccdc136, Ccdc137, Ccdc138, Ccdc14, Ccdc146, Ccdc148, Ccdc149, Ccdc15, Ccdc150, Ccdc154, Ccdc157, Ccdc158, Ccdc159, Ccdc160, Ccdc162, Ccdc163, Ccdc166, Ccdc167, Ccdc169, Ccdc17, Ccdc170,
Ccdc171, Ccdc172, Ccdc174, Ccdc175, Ccdc177, Ccdc178, Ccdc18, Ccdc180, Ccdc181, Ccdc184, Ccdc186, Ccdc191, Ccdc192, Ccdc200, Ccdc22, Ccdc24, Ccdc25, Ccdc28a, Ccdc28b, Ccdc3, Ccdc30, Ccdc32, Ccdc33, Ccdc34, Ccdc38,
Ccdc39, Ccdc40, Ccdc42, Ccdc43, Ccdc47, Ccdc50, Ccdc51, Ccdc54, Ccdc57, Ccdc59, Ccdc6, Ccdc61, Ccdc62, Ccdc63, Ccdc66, Ccdc68, Ccdc69, Ccdc71, Ccdc71l, Ccdc73, Ccdc74a, Ccdc77, Ccdc78, Ccdc8, Ccdc80,
Ccdc81, Ccdc82, Ccdc83, Ccdc85a, Ccdc85b, Ccdc85c, Ccdc86, Ccdc87, Ccdc88a, Ccdc88b, Ccdc88c, Ccdc89, Ccdc9, Ccdc90b, Ccdc91, Ccdc92, Ccdc92b, Ccdc93, Ccdc97, Ccdc9b, Ccer1, Cchcr1, Ccin, Cck, Cckar,
Ccl1, Ccl12, Ccl17, Ccl2, Ccl22, Ccl24, Ccl25, Ccl26, Ccl27a, Ccl28, Ccl3, Ccl4, Ccl5, Ccl6, Ccl7, Ccl8, Ccl9, Ccm2, Ccm2l, Ccn1, Ccn2, Ccn3, Ccn4, Ccn5, Ccna1,
Ccna2, Ccnb1, Ccnb1ip1, Ccnb2, Ccnb3, Ccnc, Ccnd1, Ccnd2, Ccnd3, Ccndbp1, Ccne1, Ccne2, Ccnf, Ccng1, Ccng2, Ccnh, Ccni, Ccnj, Ccnjl, Ccnk, Ccnl1, Ccnl2, Ccno, Ccnq, Ccnt1,
Ccnt2, Ccny, Ccnyl1, Ccp110, Ccpg1, Ccr1, Ccr10, Ccr3, Ccr4, Ccr5, Ccr7, Ccr8, Ccr9, Ccrl2, Ccs, Ccsap, Ccser1, Ccser2, Cct2, Cct3, Cct4, Cct5, Cct6b, Cct7, Cct8,
Ccz1, Cd109, Cd14, Cd151, Cd160, Cd164, Cd164l2, Cd180, Cd19, Cd1d1, Cd1d2, Cd2, Cd200, Cd200r1, Cd200r3, Cd200r4, Cd209c, Cd209d, Cd22, Cd226, Cd244a, Cd247, Cd248, Cd24a, Cd27,
Cd274, Cd276, Cd28, Cd2ap, Cd2bp2, Cd300a, Cd300c, Cd300c2, Cd300e, Cd300lb, Cd300ld, Cd300ld3, Cd300lf, Cd300lg, Cd302, Cd320, Cd33, Cd34, Cd36, Cd37, Cd38, Cd3d, Cd3e, Cd3g, Cd4,
Cd40, Cd40lg, Cd44, Cd46, Cd47, Cd48, Cd5, Cd52, Cd53, Cd55, Cd55b, Cd59a, Cd59b, Cd6, Cd63, Cd68, Cd69, Cd7, Cd70, Cd72, Cd74, Cd79a, Cd79b, Cd80, Cd81,
Cd82, Cd83, Cd84, Cd86, Cd8a, Cd8b1, Cd9, Cd93, Cd99l2, Cda, Cdadc1, Cdan1, Cdc123, Cdc14a, Cdc14b, Cdc16, Cdc20, Cdc20b, Cdc23, Cdc25a, Cdc25b, Cdc25c, Cdc26, Cdc27, Cdc34,
Cdc37l1, Cdc40, Cdc42, Cdc42bpa, Cdc42bpb, Cdc42bpg, Cdc42ep1, Cdc42ep2, Cdc42ep3, Cdc42ep4, Cdc42ep5, Cdc42se1, Cdc42se2, Cdc45, Cdc50a, Cdc50b, Cdc5l, Cdc6, Cdc7, Cdc73, Cdca2, Cdca3, Cdca4, Cdca5, Cdca7,
Cdca7l, Cdca8, Cdcp1, Cdcp2, Cdh1, Cdh11, Cdh13, Cdh15, Cdh16, Cdh17, Cdh18, Cdh2, Cdh22, Cdh23, Cdh24, Cdh3, Cdh4, Cdh6, Cdh7, Cdh8, Cdhr1, Cdhr2, Cdhr3, Cdhr4, Cdhr5,
Cdin1, Cdip1, Cdipt, Cdiptos, Cdk1, Cdk10, Cdk11b, Cdk12, Cdk13, Cdk14, Cdk15, Cdk16, Cdk17, Cdk18, Cdk19, Cdk2, Cdk20, Cdk2ap1, Cdk2ap2, Cdk4, Cdk5, Cdk5r1, Cdk5r2, Cdk5rap1, Cdk5rap2,
Cdk5rap3, Cdk6, Cdk7, Cdk8, Cdk9, Cdkal1, Cdkl1, Cdkl2, Cdkl3, Cdkl4, Cdkl5, Cdkn1a, Cdkn1b, Cdkn1c, Cdkn2a, Cdkn2aip, Cdkn2b, Cdkn2c, Cdkn2d, Cdkn3, Cdnf, Cdo1, Cdon, Cdpf1, Cdr1,
Cdr2, Cdr2l, Cds1, Cds2, Cdsn, Cdt1, Cdv3, Cdx1, Cdyl, Cdyl2, Ceacam1, Ceacam18, Ceacam19, Ceacam2, Ceacam9, Cebpa, Cebpb, Cebpd, Cebpe, Cebpg, Cebpz, Cebpzos, Cecr2, Cel, Cela1,
Cela3b, Celf1, Celf2, Celf3, Celf4, Celf5, Celf6, Celsr1, Celsr2, Celsr3, Cemip, Cemip2, Cenatac, Cend1, Cenpa, Cenpb, Cenpc1, Cenpe, Cenpf, Cenph, Cenpi, Cenpk, Cenpl, Cenpm, Cenpn,
Cenpo, Cenpp, Cenpq, Cenps, Cenpt, Cenpu, Cenpv, Cenpw, Cenpx, Cep104, Cep112, Cep120, Cep126, Cep128, Cep131, Cep135, Cep152, Cep162, Cep164, Cep170, Cep170b, Cep19, Cep192, Cep20, Cep250,
Cep290, Cep295, Cep295nl, Cep350, Cep41, Cep44, Cep55, Cep57, Cep57l1, Cep63, Cep68, Cep70, Cep72, Cep76, Cep78, Cep83, Cep85, Cep85l, Cep89, Cep95, Cep97, Cept1, Cercam, Cerk, Cerkl,
Cers1, Cers2, Cers4, Cers5, Cers6, Cert1, Ces1a, Ces2a, Ces2e, Ces2f, Ces2h, Ces4a, Cetn1, Cetn2, Cetn3, Cetn4, Cfap100, Cfap119, Cfap126, Cfap144, Cfap157, Cfap161, Cfap184, Cfap20, Cfap206,
Cfap20dc, Cfap210, Cfap221, Cfap251, Cfap263, Cfap298, Cfap299, Cfap300, Cfap36, Cfap410, Cfap44, Cfap45, Cfap46, Cfap52, Cfap53, Cfap54, Cfap57, Cfap58, Cfap61, Cfap69, Cfap70, Cfap73, Cfap74, Cfap77, Cfap97,
Cfap97d1, Cfb, Cfdp1, Cfh, Cfl1, Cfl2, Cflar, Cfp, Cgas, Cggbp1, Cgn, Cgnl1, Cgref1, Cgrrf1, Ch25h, Chac1, Chac2, Chad, Chadl, Chaf1a, Chaf1b, Champ1, Chchd1, Chchd10, Chchd2,
Chchd2l2, Chchd3, Chchd4, Chchd5, Chchd6, Chchd7, Chd1, Chd1l, Chd2, Chd3, Chd4, Chd5, Chd6, Chd7, Chd8, Chd9, Chdh, Chek1, Chek2, Cherp, Chfr, Chga, Chi3l1, Chic1, Chic2,
Chid1, Chil3, Chil4, Chil5, Chit1, Chka, Chkb, Chm, Chml, Chmp1a, Chmp1b2, Chmp2a, Chmp2b, Chmp3, Chmp4b, Chmp4c, Chmp5, Chmp6, Chmp7, Chn1, Chn2, Chordc1, Chp1, Chpf, Chpf2,
Chpt1, Chrac1, Chrd, Chrdl1, Chrdl2, Chrm3, Chrm5, Chrna1, Chrna4, Chrna9, Chrnb1, Chrnb2, Chrnb4, Chrnd, Chrne, Chrng, Chst10, Chst11, Chst12, Chst13, Chst14, Chst15, Chst2, Chst3, Chst7,
Chst8, Chst9, Chsy1, Chsy3, Chtf18, Chtf8, Chtop, Chuk, Churc1, Ciao1, Ciao2a, Ciao2b, Ciao3, Ciapin1, Ciart, Cib1, Cib2, Cib3, Cibar1, Cibar2, Cic, Cidea, Cideb, Cidec, Ciita,
Cilk1, Cilp, Cilp2, Cimap1a, Cimap1b, Cimap1d, Cimap2, Cimap3, Cimip2a, Cimip2b, Cimip2c, Cimip5, Cinp, Cip2a, Cipc, Cirbp, Cirsr, Cisd1, Cisd2, Cisd3, Cish, Cit, Cited1, Cited2, Cited4,
Ciz1, CK137956, Ckap2, Ckap2l, Ckap4, Ckap5, Ckb, Cklf, Ckmt1, Ckmt2, Cks1b, Cks1brt, Cks2, Clasp1, Clasp2, Clasrp, Clba1, Clca1, Clca2, Clca3a1, Clca4b, Clcc1, Clcf1, Clcn1, Clcn2,
Clcn3, Clcn4, Clcn5, Clcn6, Clcn7, Clcnka, Clcnkb, Cldn1, Cldn10, Cldn11, Cldn12, Cldn13, Cldn15, Cldn18, Cldn19, Cldn2, Cldn20, Cldn23, Cldn3, Cldn34c1, Cldn5, Cldn6, Cldn7, Cldn9, Cldnd1,
Cldnd2, Clec10a, Clec12a, Clec12b, Clec14a, Clec16a, Clec1a, Clec1b, Clec2d, Clec2g, Clec2h, Clec2i, Clec2l, Clec4a1, Clec4a2, Clec4a3, Clec4a4, Clec4b1, Clec4b2, Clec4d, Clec4e, Clec4g, Clec4n, Clec5a, Clec7a,
Clec9a, Clgn, Clhc1, Clic1, Clic3, Clic4, Clic5, Clint1, Clip1, Clip2, Clip3, Clk1, Clk2, Clk3, Clk4, Clmp, Cln3, Cln5, Cln6, Cln8, Clns1a, Clock, Clp1, Clpb, Clpp,
Clpsl2, Clptm1, Clptm1l, Clpx, Clrn1, Clrn3, Clspn, Clstn1, Clstn2, Clstn3, Clta, Cltb, Cltc, Cltrn, Clu, Cluh, Clybl, Cmah, Cmas, Cmbl, Cmc1, Cmc2, Cmc4, Cmip, Cmklr1,
Cmpk1, Cmpk2, Cmss1, Cmtm1, Cmtm3, Cmtm5, Cmtm6, Cmtm7, Cmtm8, Cmtr1, Cmtr2, Cmya5, CN725425, Cnbd2, Cnbp, Cndp2, Cnep1r1, Cnga1, Cnga3, Cnga4, Cngb1, Cnih1, Cnih3, Cnih4, Cnksr1,
Cnksr2, Cnksr3, Cnn1, Cnn2, Cnn3, Cnnm1, Cnnm2, Cnnm3, Cnnm4, Cnot1, Cnot10, Cnot11, Cnot12, Cnot2, Cnot3, Cnot4, Cnot6, Cnot6l, Cnot7, Cnot8, Cnot9, Cnp, Cnppd1, Cnpy1, Cnpy2,
Cnpy3, Cnpy4, Cnr1, Cnr2, Cnrip1, Cnst, Cntd1, Cntf, Cntfr, Cntln, Cntn2, Cntn4, Cntnap1, Cntnap2, Cntnap3, Cntnap4, Cntrl, Cntrob, Coa3, Coa4, Coa5, Coa6, Coa7, Coa8, Coasy,
Cobl, Cobll1, Coch, Cog1, Cog2, Cog3, Cog4, Cog5, Cog6, Cog7, Cog8, Coil, Col10a1, Col11a1, Col11a2, Col12a1, Col13a1, Col14a1, Col15a1, Col16a1, Col18a1, Col1a1, Col1a2, Col20a1, Col23a1,
Col24a1, Col25a1, Col26a1, Col27a1, Col28a1, Col2a1, Col4a1, Col4a2, Col4a3, Col4a4, Col4a5, Col5a3, Col6a2, Col6a3, Col6a4, Col6a5, Col6a6, Col7a1, Col8a1, Col8a2, Col9a1, Col9a2, Col9a3, Colec12, Colgalt1,
Colgalt2, Colq, Commd1, Commd10, Commd1b, Commd2, Commd3, Commd4, Commd5, Commd6, Commd7, Commd8, Commd9, Comp, Comt, Comtd1, Cop1, Copa, Copb1, Copb2, Cope, Copg1, Copg2, Coprs, Cops2,
Cops3, Cops4, Cops5, Cops6, Cops7a, Cops7b, Cops8, Cops9, Copz1, Copz2, Coq10a, Coq10b, Coq2, Coq3, Coq4, Coq5, Coq6, Coq7, Coq8a, Coq8b, Coq9, Corin, Coro1a, Coro1b, Coro1c,
Coro2a, Coro2b, Coro6, Coro7, Cort, Cotl1, Cox10, Cox11, Cox14, Cox15, Cox16, Cox17, Cox18, Cox19, Cox20, Cox4i1, Cox4i2, Cox5a, Cox5b, Cox5b-ps, Cox6a1, Cox6b1, Cox6b2, Cox6c, Cox7a1,
Cox7a2, Cox7a2l, Cox7b, Cox7b2, Cox7c, Cox8a, Cox8c, Coxfa4, Coxfa4l3, Cp, Cpa1, Cpa2, Cpa5, Cpa6, Cpap, Cpd, Cpe, Cpeb1, Cpeb2, Cpeb3, Cpeb4, Cped1, Cplane1, Cplane2, Cplx1,
Cplx3, Cpm, Cpne1, Cpne2, Cpne3, Cpne4, Cpne5, Cpne6, Cpne7, Cpne8, Cpne9, Cpox, Cpped1, Cpq, Cpsf1, Cpsf2, Cpsf3, Cpsf4, Cpsf4l, Cpsf6, Cpsf7, Cpt1a, Cpt1b, Cpt2, Cptp,
Cpxm1, Cpxm2, Cpz, Cr1l, Cr2, Crabp1, Crabp2, Cracd, Cracdl, Cracr2a, Cracr2b, Cradd, Cramp1, Crat, Crb2, Crb3, Crbn, Crcp, Creb1, Creb3, Creb3l1, Creb3l2, Creb3l3, Creb3l4, Creb5,
Crebl2, Crebrf, Crebzf, Creg1, Creg2, Creld1, Creld2, Crem, Crhbp, Crhr1, Crhr2, Crim1, Crip1, Crip2, Cript, Cripto, Crisp1, Crisp3, Crispld2, Crk, Crkl, Crlf1, Crlf2, Crlf3, Crls1,
Crmp1, Crnkl1, Crocc, Crocc2, Crot, Crppa, Crtac1, Crtam, Crtap, Crtc1, Crtc2, Crtc3, Crxos, Cry1, Cry2, Cryaa, Cryba2, Cryba4, Crybb1, Crybb2, Crybg1, Crybg2, Crybg3, Crygd, Crygn
